Organism: Rattus norvegicus
Source: Rat Genome Database, Mammalian Phenotype annotations

Genes whose perturbation gives this phenotype (1):
- Fmr1 (fragile X messenger ribonucleoprotein 1): PMID:34751141

Phenotype: abnormal auditory behavior
any anomaly in a behavior related to the actions or reactions of an organism in response to a sound
Identifier: MP:0021119
Synonyms: abnormal auditory related behavior; abnormal behavioural response to sound
Parent terms: is a abnormal cognition
